Curated Gene Ontology annotations of one organism
Evidence codes: ISS sequence or structural similarity

extracellular region (cellular component, GO:0005576)
- Q9YRV3 (Genome polyprotein): located in, ISS

host cell cytoplasm (cellular component, GO:0030430)
- Q9YRV3: located in, ISS

host cell endoplasmic reticulum membrane (cellular component, GO:0044167)
- Q9YRV3: located in, ISS

host cell nucleus (cellular component, GO:0042025)
- Q9YRV3: located in, ISS

virion membrane (cellular component, GO:0055036)
- Q9YRV3: located in, ISS

Organism: Yellow fever virus Trinidad/79A/1979
